Phenotype: enlarged optic nerve
Species: Mus musculus
Database: Mouse Genome Informatics, Mammalian Phenotype annotations of single-gene genotypes
Description: increased size of the second cranial nerve which is responsible for conveying visual information from the retina to the brain; it extends from the retina to the optic chiasma where part of its fibers become the optic tract and cross to the opposite side and pass to the geniculate bodies
Identifier: MP:0008529
Synonyms: increased optic nerve size
Parent terms: is a abnormal optic nerve morphology

Genes whose perturbation gives this phenotype (1):
- Mmp14 (matrix metallopeptidase 14 (membrane-inserted)): Mmp14<sabe>/Mmp14<sabe>
